ZFP30 (ZFP30 zinc finger protein)
Homo sapiens, ChEA3 tissue library, adipose

Content: genes co-expressed with the factor in samples of this tissue

Co-expressed genes (300):
ZNF566, DMC1, TRIML2, NEDD8-MDP1, TIPIN, ZNF419, CHST6, RGPD8, SIX3, TNRC18P1, ZNF561, ZNF253, UBR2, RABEPK, DPY19L1P2, ZFP2, HFM1, A2ML1, ZNF792, RPL14P3, CRACR2A, CTC-338M12.13, RP11-244J10.1, RP11-176H8.3, RLIMP2,
RP1-159M24.1, RPL37P23, ASTE1, EFHC2, RP11-73B2.6, RP11-386M24.4, RP11-507K12.1, DPF1, PIPSL, RP11-402K9.1, ABC13-48559800H2.1, CEACAM3, SHISA7, MACROD2, PPDPFL, FTH1P20, TMEM17, AC006014.8, RBBP5, CHRNA7, RP11-475C16.1, NEURL1, AC093616.4, BMPR1A, HECTD2,
KLHL4, GS1-114I9.3, CFHR1, BATF2, HERC2P4, HEY2, GCOM1, HSP90AB3P, SHQ1, RASSF9, RHBDD1, CYP4F11, ARG2, NRBF2P3, ZNF71, CEP89, TPM3P9, TIMM8A, MICU3, DUOX1, EEF1AKMT3, LL22NC03-80A10.6, PTGDR, IPO11, TMTC4,
LINC02210, MCOLN3, ZNF844, CRNKL1, SETDB2, CMC1, EEF1A1P6, INTS10, ZNF44, UEVLD, CDK8, THADA, ALKBH2, TUBB2BP1, TMEM38B, RYR3, SPRING1, ATXN7L2, ANAPC10, RAB22A, ZNF766, CH507-9B2.9, TBC1D5, ADCY10P1, SPATA6,
LA16C-306E5.2, RLF, TMEM186, NUGGC, USP16, FAM53C, DPPA4, NME7, PEX3, POLR1F, MTMR9, SMC6, MCM8, RNF168, TRMT6, SFXN2, SLC35D1, PGF, RPS23P8, TTC39A, CRADD, POLR2J4, CBFB, TIFA, ZCCHC9,
ANKMY2, ZNF385D, EEIG2, GABPB1, RP11-452N17.1, CDK5RAP1, TAB3, ZNF430, ACOT9, SFMBT2, KAT14, LMLN, ACVR2B, NAA35, NFXL1, LCOR, ZMYM4, NPM1P14, TESPA1, ZNF382, RNF144B, TBC1D10C, FAM149A, CHD8, RP13-104F24.3,
HS3ST1, CCDC152, BROX, CBL, ZNF200, SPIRE1, NUP155, ZNF573, GALE, WDR20, CHST15, EXOC2, TTBK2, SLC4A1, MFN1, SNX11, MTIF2, LRRC37A16P, SIRT5, CLDN18, NOL8, DSTYK, MLYCD, GOLPH3L, NOL9,
TLK2, ZCCHC8, THEM4, RAB11FIP4, SLC49A4, TTC39B, NCBP1, VPS50, LIN7C, ZNF625, CARD16, TNKS, GLMN, RAB11FIP1P1, ZNF876P, EFNA5, MTMR6, LCMT1, PDLIM5, RIT1, GCA, TGFBRAP1, CDCA3, SMARCA5, SLITRK2,
MGA, SMAD5, DCAF12, RP11-705C15.2, RPL36A-HNRNPH2, TOR4A, RBM38, SCLY, ATAD5, IFT122, ATAD3C, PPOX, RNASEK-C17orf49, ZNF318, C17orf58, PIK3R4, N4BP2, VCF1, EPM2A, STXBP4, ZNF345, TAS2R3, RUFY2, DNAJC18, CDC23,
RP11-484L7.1, ZFY, PALS2, RAB12, TTC5, ZNF546, ZMYM1, USP28, MAD1L1, PAAF1, ADAMTS18, KRT18P5, DGKH, HOOK3, SWT1, AVEN, TTC21B, SUCLG2P4, RP11-154D6.2, ZNF483, ZNF790, SMIM18, CERS5, RPS7P4, RC3H2,
WASHC5, VPS36, GMFB, COL19A1, KNOP1, ZNF285, HACE1, DR1, PHETA1, RP11-820K3.2, LRRC19, STPG2, RP11-234A1.1, ZBTB41, NOL11, NUCLEOLINP1, DNAJC13, ANKEF1, RPL7P21, AVL9, OTUD4P1, RP11-44F14.1, C1QTNF6, KCTD9P1, ARHGAP5,
NRBF2P5, RP11-680E19.1, TM2D1, ZNF557, TRIM13, BKGD, MARVELD2, RP11-694O4.1, BCORP1, GDAP1L1, USP47, E2F5, C10orf67, SLC18A1, LACTB, CEP97, ANKRD50, RP11-567O18.1, TRAPPC11, RP1-179N16.3, MAFF, AKNAD1, CA14, FAM74A4, SCYL2
